Set: G89098OM
Species: Homo sapiens
Database: Harmonizome dataset GlyGen Glycosylated Proteins
Link: https://glygen.org/glycan/G89098OM
Set type: glycan
Association: protein-ligand (chemical) associations curated from protein association studies
Measurement: association by literature curation

Genes (42):
EPO, DSC2, SERPINA4, CP, FN1, COL12A1, AFM, KLK1, HSPG2, BGN, TM9SF3, MET, HPX, PSAP, UMOD, PTPRK, APOB, IGHE, FBN1, ACE2, AHSG, HP, ITGAL, PIP, SELL,
APOH, PIGR, MRC2, TENM2, CFH, CALU, ADAM15, FGB, LAMP2, APOD, F3, THBS1, ASPN, COL6A2, SERPINA1, OLFML3, NRG1
